Curated Gene Ontology annotations of one organism
Evidence codes: EXP inferred from experiment; IC inferred by curator; IDA direct assay; IPI physical interaction; ISS sequence or structural similarity

18S rRNA (adenine(1779)-N(6)/adenine(1780)-N(6))-dimethyltransferase activity (molecular function, GO:0052909)
- DIM1 (Dimethyladenosine transferase): enables, ISS

ATP hydrolysis activity (molecular function, GO:0016887)
- DBP2 (ATP-dependent RNA helicase DBP2): enables, ISS
- RAD50 (DNA repair protein RAD50): enables, IDA PMID:36577401
- SSB1 (Ribosome-associated molecular chaperone SSB1): enables, ISS

GTPase activity (molecular function, GO:0003924)
- CTHT_0029840 (Eukaryotic translation initiation factor 5B): enables, EXP PMID:25225612
- MGM1 (Dynamin-like GTPase MGM1, mitochondrial): enables, IDA PMID:31292547

GTPase-dependent fusogenic activity (molecular function, GO:0140523)
- MGM1: enables, IDA PMID:31292547

branched-chain 2-oxo acid dehydrogenase activity (molecular function, GO:0003863)
- CTHT_0041430 (2-oxoisovalerate dehydrogenase subunit beta, mitochondrial): enables, ISS

dihydrolipoyl dehydrogenase (NADH) activity (molecular function, GO:0004148)
- CTHT_0048590 (Dihydrolipoamide dehydrogenase): enables, ISS

dihydrolipoyllysine-residue acetyltransferase activity (molecular function, GO:0004742)
- CTHT_0032020 (Dihydrolipoyllysine-residue acetyltransferase component of pyruvate dehydrogenase complex, mitochondrial): enables, EXP PMID:33567276

double-stranded DNA binding (molecular function, GO:0003690)
- RAD50: enables, IDA PMID:26896444

guanyl nucleotide binding (molecular function, GO:0019001)
- CTHT_0010980 (Motor protein): NOT enables, IDA PMID:25272277

histone H3K27 trimethyltransferase activity (molecular function, GO:0140951)
- EZH2 (Histone-lysine N-methyltransferase EZH2): enables, EXP PMID:28607149; enables, EXP PMID:26472914

holocytochrome-c synthase activity (molecular function, GO:0004408)
- CTHT_0020930_2 (Putative holocytochrome-c1 synthase): enables, ISS

identical protein binding (molecular function, GO:0042802)
- CTHT_0068290 (PX domain-containing protein): enables, IPI with UniProtKB:G0SH11 PMID:30224749
- SKN7 (Transcription factor SKN7): enables, IPI with UniProtKB:G0SB31 PMID:26727489

membrane bending activity (molecular function, GO:0180020)
- MGM1: enables, IDA PMID:31292547

peptidyl-prolyl cis-trans isomerase activity (molecular function, GO:0003755)
- FPR4 (FK506-binding protein 4): enables, ISS

phospholipid binding (molecular function, GO:0005543)
- VPS13 (Intermembrane lipid transfer protein VPS13): enables, IDA PMID:30093493

phospholipid transfer activity (molecular function, GO:0120014)
- VPS13: enables, ISS

poly(A)-specific ribonuclease activity (molecular function, GO:0004535)
- PAN2 (PAN2-PAN3 deadenylation complex catalytic subunit PAN2): enables, EXP PMID:24872509

protein binding (molecular function, GO:0005515)
- NUP188 (Nucleoporin NUP188): enables, IPI with UniProtKB:G0S024 PMID:21784248; enables, IPI with UniProtKB:G0S156 PMID:21784248
- NUP170 (Nucleoporin NUP170): enables, IPI with UniProtKB:G0S156 PMID:21784248; enables, IPI with UniProtKB:G0S156 PMID:26344569
- NUP53 (Nucleoporin NUP53): enables, IPI with UniProtKB:G0S024 PMID:21784248; enables, IPI with UniProtKB:G0S4T0 PMID:21784248; enables, IPI with UniProtKB:G0S7B6 PMID:21784248
- PAN2: enables, IPI with UniProtKB:G0S0Y3 PMID:24872509; enables, IPI with UniProtKB:G0S0Y3 PMID:24880343
- CTHT_0015850 (t-SNARE coiled-coil homology domain-containing protein): enables, IPI with UniProtKB:G0SCM5 PMID:26339030
- ELYS (Protein ELYS): enables, IPI with UniProtKB:G0S0E7 PMID:23954503; enables, IPI with UniProtKB:G0SDQ4 PMID:23954503
- NUP192 (Nucleoporin NUP192): enables, IPI with UniProtKB:G0S024 PMID:21784248; enables, IPI with UniProtKB:G0S156 PMID:21784248; enables, IPI with UniProtKB:G0S024 PMID:26344569
- CTHT_0056990 (Dynein intermediate chain protein): enables, IPI with UniProtKB:G0RYI7 PMID:32814057
- NUP85 (Nucleoporin NUP85): enables, IPI with UniProtKB:G0S0E7 PMID:23954503; enables, IPI with UniProtKB:G0S2G1 PMID:23954503
- CTHT_0066080 (Uncharacterized protein): enables, IPI with UniProtKB:G0S263 PMID:31488907
- CTHT_0032860 (Synaptobrevin homolog YKT6): enables, IPI with UniProtKB:G0SCM5 PMID:26339030
- CTHT_0059630 (mRNA export factor MEX67): enables, IPI with UniProtKB:G0SG92 PMID:26051714
- CTHT_0026760 (Probable vacuolar protein sorting-associated protein 16 homolog): enables, IPI with UniProtKB:G0SCM5 PMID:23840694; enables, IPI with UniProtKB:G0SCM5 PMID:26339030
- PRT1 (Eukaryotic translation initiation factor 3 subunit B): enables, IPI with UniProtKB:G0SGX1 PMID:24768115
- PAN3 (PAN2-PAN3 deadenylation complex subunit PAN3): enables, IPI with UniProtKB:G0SAK8 PMID:24872509; enables, IPI with UniProtKB:G0SAK8 PMID:24880343
- NUP145 (Nucleoporin NUP145): enables, IPI with UniProtKB:G0S0E7 PMID:23954503; enables, IPI with UniProtKB:G0S4F3 PMID:26344569; enables, IPI with UniProtKB:G0S4T0 PMID:26344569
- CTHT_0022040 (Signal recognition particle receptor subunit beta): enables, IPI with UniProtKB:G0S1R8 PMID:26299945
- CTHT_0065500 (NTF2 domain-containing protein): enables, IPI with UniProtKB:G0SET4 PMID:26051714
- CTHT_0006310 (J domain-containing protein): enables, IPI with UniProtKB:G0RZX9 PMID:23202586; enables, IPI with UniProtKB:G0RZX9 PMID:28067917
- CTHT_0052370 (FACT complex subunit): enables, IPI with UniProtKB:G0SHK5 PMID:23698368
- NIC96 (Nucleoporin NIC96): enables, IPI with UniProtKB:G0S156 PMID:21784248; enables, IPI with UniProtKB:G0S4T0 PMID:21784248; enables, IPI with UniProtKB:G0SFH5 PMID:21784248
- NUP82 (Nucleoporin NUP82): enables, IPI with UniProtKB:G0SAK3 PMID:26344569
- NUP120 (Nucleoporin NUP120): enables, IPI with UniProtKB:G0S2G1 PMID:23954503; enables, IPI with UniProtKB:G0S2X1 PMID:23954503; enables, IPI with UniProtKB:G0SAK3 PMID:23954503
- NUP37 (Nucleoporin NUP37): enables, IPI with UniProtKB:G0S0E7 PMID:23954503
- CTHT_0070540 (separase): enables, IPI with UniProtKB:G0SCB6 PMID:27027290
- CTHT_0006820 (RuvB-like helicase): enables, IPI with UniProtKB:G0RYC2 PMID:25661652
- CTHT_0057760 (E2 ubiquitin-conjugating enzyme): enables, IPI with UniProtKB:G0S6M7 PMID:23840694; enables, IPI with UniProtKB:G0S236 PMID:26339030; enables, IPI with UniProtKB:G0S5G3 PMID:26339030
- CTHT_0008010 (Heat shock protein): enables, IPI with UniProtKB:G0RYD6 PMID:23202586; enables, IPI with UniProtKB:G0RYD6 PMID:28067917
- CTHT_0016120 (Polynucleotide 5'-hydroxyl-kinase GRC3): enables, IPI with UniProtKB:G0SGE9 PMID:31488907
- CTHT_0070340 (FACT complex subunit POB3): enables, IPI with UniProtKB:G0SDN1 PMID:23698368
- CTHT_0056640 (Cohesin complex protein): enables, IPI with UniProtKB:G0SHM3 PMID:27027290
- CTHT_0014570 (Serine/threonine-protein kinase MEC1): enables, IPI with UniProtKB:G0S401 PMID:26299945
- CTHT_0067870 (Small ribosomal subunit protein uS9m): enables, IPI with UniProtKB:G0RXS6 PMID:24768115
- CTHT_0006170 (RuvB-like helicase): enables, IPI with UniProtKB:G0RYI5 PMID:25661652

pyruvate dehydrogenase (acetyl-transferring) activity (molecular function, GO:0004739)
- CTHT_0069820 (Pyruvate dehydrogenase E1 component subunit alpha, mitochondrial): enables, EXP PMID:33567276; enables, EXP PMID:34836937
- CTHT_0006350 (Pyruvate dehydrogenase E1 component subunit beta, mitochondrial): enables, EXP PMID:33567276; enables, EXP PMID:34836937

snRNA pseudouridine synthase activity (molecular function, GO:0106032)
- CBF5 (H/ACA ribonucleoprotein complex subunit CBF5): enables, ISS

thioredoxin-dependent peroxiredoxin activity (molecular function, GO:0140824)
- AHP1 (Peroxiredoxin AHP1): enables, ISS

DASH complex (cellular component, GO:0042729)
- DAD2 (DASH complex subunit DAD2): part of, IDA PMID:29724956
- DAD1 (DASH complex subunit DAD1): part of, IDA PMID:29724956
- SPC19 (DASH complex subunit SPC19): part of, IDA PMID:29724956
- CTHT_0032660 (Uncharacterized protein): part of, IDA PMID:29724956
- HSK3 (DASH complex subunit HSK3): part of, IDA PMID:29724956
- DAD3 (DASH complex subunit DAD3): part of, IDA PMID:29724956
- ASK1 (DASH complex subunit ASK1): part of, IDA PMID:29724956
- DAM1 (DASH complex subunit DAM1): part of, IDA PMID:29724956
- DUO1 (DASH complex subunit DUO1): part of, IDA PMID:29724956
- SPC34 (DASH complex subunit SPC34): part of, IDA PMID:29724956

Mre11 complex (cellular component, GO:0030870)
- MRE11 (Double-strand break repair protein MRE11): part of, IDA PMID:36577401
- RAD50: part of, IDA PMID:36577401
- NBS1 (DNA repair and telomere maintenance protein NBS1): part of, IDA PMID:36577401

chromosome (cellular component, GO:0005694)
- MRE11: located in, ISS
- RAD50: located in, ISS
- NBS1: located in, ISS

cytoplasm (cellular component, GO:0005737)
- RSP5 (E3 ubiquitin-protein ligase RSP5): located in, ISS
- CTHT_0029840: located in, ISS
- DIM1: located in, ISS
- CTHT_0041970.2 (Small ribosomal subunit protein eS24): located in, ISS
- CTHT_0025680 (Large ribosomal subunit protein uL10): located in, ISS
- DBP2: located in, ISS
- NMD3 (60S ribosomal export protein NMD3): located in, ISS
- CTHT_0041430: located in, ISS
- AHP1: located in, ISS
- SSB1: located in, ISS
- CTHT_0041970.1 (Protein-lysine N-methyltransferase EFM3): located in, ISS
- PNO1 (Pre-rRNA-processing protein PNO1): located in, ISS
- RLI1 (Translation initiation factor RLI1): located in, ISS
- CTHT_0044240 (Cytoplasmic 60S subunit biogenesis factor REI1 homolog): located in, ISS

endosome membrane (cellular component, GO:0010008)
- DNF1 (Phospholipid-transporting ATPase DNF1): located in, ISS

kinetochore (cellular component, GO:0000776)
- DAD2: located in, IC PMID:29724956
- DAD1: located in, IC PMID:29724956
- SPC19: located in, IC PMID:29724956
- CTHT_0032660: located in, IC PMID:29724956
- HSK3: located in, IC PMID:29724956
- DAD3: located in, IC PMID:29724956
- ASK1: located in, IC PMID:29724956
- DAM1: located in, IC PMID:29724956
- DUO1: located in, IC PMID:29724956
- SPC34: located in, IC PMID:29724956

mitochondrial inner membrane (cellular component, GO:0005743)
- MGM1: located in, ISS
- CTHT_0020930_2: located in, ISS

mitochondrial intermembrane space (cellular component, GO:0005758)
- MGM1: located in, ISS

mitochondrial matrix (cellular component, GO:0005759)
- CTHT_0041430: located in, ISS

mitochondrion (cellular component, GO:0005739)
- KGD4 (Alpha-ketoglutarate dehydrogenase subunit 4, mitochondrial): located in, ISS

mitotic spindle (cellular component, GO:0072686)
- DAD2: located in, IC PMID:29724956
- DAD1: located in, IC PMID:29724956
- SPC19: located in, IC PMID:29724956
- CTHT_0032660: located in, IC PMID:29724956
- HSK3: located in, IC PMID:29724956
- DAD3: located in, IC PMID:29724956
- ASK1: located in, IC PMID:29724956
- DAM1: located in, IC PMID:29724956
- DUO1: located in, IC PMID:29724956
- SPC34: located in, IC PMID:29724956

nuclear membrane (cellular component, GO:0031965)
- NUP188: located in, ISS
- NUP170: located in, ISS
- NUP53: located in, ISS
- NUP49 (Nucleoporin NUP49): located in, ISS
- NUP84 (Nucleoporin NUP84): located in, ISS
- NUP85: located in, ISS
- SEH1 (Nucleoporin SEH1): located in, ISS
- NUP133 (Nucleoporin NUP133): located in, ISS
- NUP145: located in, ISS
- GLE1 (mRNA export factor GLE1): located in, ISS
- POM152 (Nucleoporin POM152): located in, ISS
- NSP1 (Nucleoporin NSP1): located in, ISS
- NIC96: located in, ISS
- NUP82: located in, ISS
- NUP159 (Nucleoporin NUP159): located in, ISS
- NUP120: located in, ISS
- NUP152 (Nucleoporin NUP152): located in, ISS
- NUP57 (Nucleoporin NUP57): located in, ISS
- POM34 (Nucleoporin POM34): located in, ISS
- POM33 (Nucleoporin POM33): located in, ISS
- GLE2 (mRNA export factor GLE2): located in, ISS
- NUP56 (Nucleoporin NUP56): located in, ISS
- AMO1 (Nucleoporin AMO1): located in, ISS

nucleus (cellular component, GO:0005634)
- CTHT_0060700 (SAGA complex/transcription factor TFIID complex subunit CTHT_0060700): located in, ISS
- DAD2: located in, ISS
- EZH2: located in, ISS
- SKN7: located in, ISS
- CTHT_0061010 (DNA sliding clamp PCNA): located in, ISS
- IPI1 (Pre-rRNA-processing protein IPI1): located in, ISS
- DAD1: located in, ISS
- MRE11: located in, ISS
- SPC19: located in, ISS
- DBP2: located in, ISS
- EED (Polycomb protein EED): located in, ISS
- SUZ12 (Polycomb protein SUZ12): located in, ISS
- FPR4: located in, ISS
- HSK3: located in, ISS
- RAD50: located in, ISS
- DAD4 (DASH complex subunit DAD4): located in, ISS
- DAD3: located in, ISS
- CSM1 (Protein CMS1): located in, ISS
- ASK1: located in, ISS
- DAM1: located in, ISS
- DUO1: located in, ISS
- RLI1: located in, ISS
- SPC34: located in, ISS
- NBS1: located in, ISS
- MLP1 (Protein MLP1 homolog): located in, ISS

plasma membrane (cellular component, GO:0005886)
- CDC50 (Phospholipid-transporting ATPase accessory subunit CDC50): located in, ISS
- DNF1: located in, ISS

attachment of mitotic spindle microtubules to kinetochore (biological process, GO:0051315)
- DAD2: involved in, IC PMID:29724956
- DAD1: involved in, IC PMID:29724956
- SPC19: involved in, IC PMID:29724956
- CTHT_0032660: involved in, IC PMID:29724956
- HSK3: involved in, IC PMID:29724956
- DAD3: involved in, IC PMID:29724956
- ASK1: involved in, IC PMID:29724956
- DAM1: involved in, IC PMID:29724956
- DUO1: involved in, IC PMID:29724956
- SPC34: involved in, IC PMID:29724956

attachment of spindle microtubules to kinetochore (biological process, GO:0008608)
- DAD2: involved in, ISS
- DAD1: involved in, ISS
- SPC19: involved in, ISS
- CTHT_0032660: involved in, ISS
- HSK3: involved in, ISS
- DAD3: involved in, ISS
- DAM1: involved in, ISS
- DUO1: involved in, ISS
- SPC34: involved in, ISS

intermembrane lipid transfer (biological process, GO:0120009)
- VPS13: involved in, ISS

mitotic sister chromatid biorientation (biological process, GO:1990758)
- DAD2: involved in, ISS
- DAD1: involved in, ISS
- SPC19: involved in, ISS
- CTHT_0032660: involved in, ISS
- DAD3: involved in, ISS
- ASK1: involved in, ISS
- DAM1: involved in, ISS
- DUO1: involved in, ISS
- SPC34: involved in, ISS

protein transport along microtubule to mitotic spindle pole body (biological process, GO:1990976)
- DAD2: involved in, ISS
- DAD1: involved in, ISS
- SPC19: involved in, ISS
- CTHT_0032660: involved in, ISS
- HSK3: involved in, ISS
- DAD3: involved in, ISS
- ASK1: involved in, ISS
- DAM1: involved in, ISS
- DUO1: involved in, ISS
- SPC34: involved in, ISS

Organism: Thermochaetoides thermophila DSM 1495
